temsirolimus
Homo sapiens, DrugCentral

Targets (4):
- FKBP1A (FKBP prolyl isomerase 1A): inhibitor; mechanism of action; enzyme
- FKBP3 (FKBP prolyl isomerase 3): enzyme
- ABCB1 (ATP binding cassette subfamily B member 1): transporter
- MTOR (mechanistic target of rapamycin kinase): pIC50 5.75; kinase
